Phenotype: Abnormal T-wave
Species: Homo sapiens
Database: Human Phenotype Ontology gene annotations
Description: An abnormality of the T wave on the electrocardiogram, which mainly represents the repolarization of the ventricles.
Identifier: HP:0005135
Synonyms: EKG: T-wave abnormalities; T-wave abnormalities
Parent terms: is a Abnormal EKG
Child terms with annotated genes: T-wave inversion (8); T-wave alternans (3); Notched T wave (2)

Genes with this phenotype in their diseases (16):
- MECP2 (methyl-CpG binding protein 2): Rett syndrome (OMIM:312750)
- KCNJ5 (potassium inwardly rectifying channel subfamily J member 5): Andersen-Tawil syndrome (ORPHA:37553, occasional)
- SLC2A1 (solute carrier family 2 member 1): Alternating hemiplegia of childhood (ORPHA:2131, occasional)
- BRF1 (BRF1 general transcription factor IIIB subunit): Cerebellar-facial-dental syndrome (ORPHA:444072, occasional)
- KCNJ2 (potassium inwardly rectifying channel subfamily J member 2): Andersen-Tawil syndrome (ORPHA:37553, occasional)
- SCN2A (sodium voltage-gated channel alpha subunit 2): Alternating hemiplegia of childhood (ORPHA:2131, occasional)
- CACNA1A (calcium voltage-gated channel subunit alpha1 A): Alternating hemiplegia of childhood (ORPHA:2131, occasional)
- RHOBTB2 (Rho related BTB domain containing 2): Alternating hemiplegia of childhood (ORPHA:2131, occasional)
- MT-TL2 (mitochondrially encoded tRNA leucine 2 (CUN)): Alternating hemiplegia of childhood (ORPHA:2131, occasional)
- SLC1A3 (solute carrier family 1 member 3): Alternating hemiplegia of childhood (ORPHA:2131, occasional)
- RYR1 (ryanodine receptor 1): Exercise-induced malignant hyperthermia (ORPHA:466650, occasional)
- DCAF17 (DDB1 and CUL4 associated factor 17): Woodhouse-Sakati syndrome (OMIM:241080); Woodhouse-Sakati syndrome (ORPHA:3464, very frequent)
- ATP1A3 (ATPase Na+/K+ transporting subunit alpha 3): Alternating hemiplegia of childhood (ORPHA:2131, occasional)
- ATP1A2 (ATPase Na+/K+ transporting subunit alpha 2): Alternating hemiplegia of childhood (ORPHA:2131, occasional)
- SLC12A3 (solute carrier family 12 member 3): Gitelman syndrome (ORPHA:358, very rare)
- CLCNKB (chloride voltage-gated channel Kb): Gitelman syndrome (ORPHA:358, very rare)

Further genes annotated to more specific terms (13):
ALG10B, CALM1, CALM3, EMD, GYG1, HCN4, JUP, KCNH2, MYL2, MYL3, PRKAG2, SCN4B, TGFB3
